Organism: Homo sapiens
Source: Gene Ontology annotations
Aspect: biological process
Evidence codes: IBA biological aspect of ancestor; IDA direct assay; IEA electronic annotation

Genes annotated directly (2):
- CBR1 (carbonyl reductase 1): involved in, IDA PMID:28878267
- HSD11B2 (hydroxysteroid 11-beta dehydrogenase 2): involved in, IBA; IEA

Further genes annotated to more specific terms (10):
- SERPINA6 (serpin family A member 6)
- CYP11A1 (cytochrome P450 family 11 subfamily A member 1)
- CACNA1H (calcium voltage-gated channel subunit alpha1 H)
- CYP21A2 (cytochrome P450 family 21 subfamily A member 2)
- STAR (steroidogenic acute regulatory protein)
- HSD11B1 (hydroxysteroid 11-beta dehydrogenase 1)
- YWHAH (tyrosine 3-monooxygenase/tryptophan 5-monooxygenase activation protein eta)
- CYP17A1 (cytochrome P450 family 17 subfamily A member 1)
- CYP11B1 (cytochrome P450 family 11 subfamily B member 1)
- CYP11B2 (cytochrome P450 family 11 subfamily B member 2)

GO term: glucocorticoid metabolic process
The chemical reactions and pathways involving glucocorticoids, hormonal C21 corticosteroids synthesized from cholesterol. Glucocorticoids act primarily on carbohydrate and protein metabolism, and have anti-inflammatory effects.
Identifier: GO:0008211
Synonyms: glucocorticoid metabolism; glucocorticosteroid metabolic process; glucocorticosteroid metabolism
Parent terms: is a steroid metabolic process
Child terms with annotated genes: glucocorticoid biosynthetic process (8); glucocorticoid catabolic process (2); cortisol metabolic process (7)
